Organism: Mus musculus
Source: MSigDB 2026.2.Mm, Mammalian Phenotype Ontology

Members (21):
Itgb1, Mbnl3, Neu2, Nfatc3, Flnc, Des, Stac3, Myh4, Micu1, Pomgnt1, Fkrp, Dmd, Hottip, Zfp106, Lama2, Ryr1, Gars1, Chd4, Col6a1, Ppp3ca, Mrln

Gene set: MP_DECREASED_SKELETAL_MUSCLE_FIBER_NUMBER
decreased number of the skeletal muscle fibers, the large multinucleated cells that make up the skeletal muscles
Exact source: MP:0009406
